Set: TG(22:1(13Z)/20:3(5Z,8Z,11Z)/22:4(7Z,10Z,13Z,16Z))
Species: Homo sapiens
Database: Harmonizome dataset HMDB Metabolites of Enzymes
Link: http://www.hmdb.ca/metabolites/HMDB51620
Set type: metabolite
Association: protein-metabolite associations by manual literature curation
Measurement: association by literature curation

Genes (34):
- APOA1 (apolipoprotein A1)
- APOA4 (apolipoprotein A4)
- APOA5 (apolipoprotein A5)
- APOB (apolipoprotein B)
- APOC3 (apolipoprotein C3)
- APOE (apolipoprotein E)
- CD36 (CD36 molecule (CD36 blood group))
- CEL (carboxyl ester lipase)
- CES1 (carboxylesterase 1)
- CETP (cholesteryl ester transfer protein)
- CPT1A (carnitine palmitoyltransferase 1A)
- CPT1B (carnitine palmitoyltransferase 1B)
- CPT2 (carnitine palmitoyltransferase 2)
- DGAT1 (diacylglycerol O-acyltransferase 1)
- DGAT2 (diacylglycerol O-acyltransferase 2)
- LIPA (lipase A, lysosomal acid type)
- LIPC (lipase C, hepatic type)
- LIPE (lipase E, hormone sensitive type)
- LIPF (lipase F, gastric type)
- LIPG (lipase G, endothelial type)
- LPL (lipoprotein lipase)
- MGLL (monoglyceride lipase)
- MOGAT1 (monoacylglycerol O-acyltransferase 1)
- MOGAT2 (monoacylglycerol O-acyltransferase 2)
- MOGAT3 (monoacylglycerol O-acyltransferase 3)
- MTTP (microsomal triglyceride transfer protein)
- P4HB (prolyl 4-hydroxylase subunit beta)
- PLB1 (phospholipase B1)
- PNLIP (pancreatic lipase)
- PNLIPRP1 (pancreatic lipase related protein 1)
- PNLIPRP2 (pancreatic lipase related protein 2 (gene/pseudogene))
- PNPLA3 (patatin like domain 3, 1-acylglycerol-3-phosphate O-acyltransferase)
- PNPLA4 (patatin like domain 4, phospholipase and triacylglycerol lipase)
- SLC27A1 (solute carrier family 27 member 1)
